neural fold elevation formation
Bos taurus, Gene Ontology annotations

The process in which the lateral borders of the neural plate begin to migrate upwards to form the neural folds, caused by the proliferation of the underlying mesoderm.

Identifier: GO:0021502
Parent terms: is a anatomical structure formation involved in morphogenesis; part of neural fold formation
Aspect: biological process
Evidence codes: IEA electronic annotation

Genes annotated directly (1):
- BMP7 (bone morphogenetic protein 7): involved in, IEA
